Organism: Rattus norvegicus
Source: Rat Genome Database disease ontology annotations
Evidence codes: ISO sequence orthology

Genes annotated directly (2):
- Ccl2 (C-C motif chemokine ligand 2): ISO PMID:16101967
- Ccr2 (C-C motif chemokine receptor 2): ISO PMID:16101967

Further genes annotated to more specific terms (1):
- Ccl7 (C-C motif chemokine ligand 7)

Disease: Periodontal Cyst
An epithelium-lined sac containing fluid; usually found at the apex of a pulp-involved tooth. The lateral type occurs less frequently along the side of the root.
Identifier: DOID:9000226
Synonyms: Dental Root Cyst; Dental Root Cysts; Dentoalveolar Cyst; Dentoalveolar Cysts; Lateral Cyst; Lateral Cysts
Parent terms: is a periodontal disease; is a Odontogenic Cysts
Child terms with annotated genes: Radicular Cyst (1)
